transient cerebral ischemia
Rattus norvegicus, Alliance of Genome Resources disease annotations

A brain ischemia that is characterized by ischemia of brief duration and without resultant tissue death.

Identifier: DOID:224
Synonyms: anterior circulation transient ischemic attack; Brain Stem Ischemia, Transient; Brain Stem Transient Ischemic Attack; Brainstem Transient Ischemic Attack; Brain TIA; Carotid Circulation Transient Ischemic Attack
Parent terms: is a brain ischemia; is a Reperfusion Injury
Evidence codes: IDA direct assay; IEA electronic annotation; IEP expression pattern; IMP mutant phenotype

Associated genes (224):
- Acvrl1: marker, IEP PMID:15781474
- Adamts1: marker, IEP PMID:16630594
- Adamts4 (ADAM metallopeptidase with thrombospondin type 1 motif, 4): marker, IEP PMID:16630594
- Adarb1: implicated, IMP PMID:16504947
- Ager: marker, IEP PMID:22528836
- Agt: marker, IEP PMID:21934531
- Ahr: implicated, IMP PMID:32913241
- Aifm1: marker, IEP PMID:14526224
- Ang: marker, IEP PMID:30258350
- Ank1: marker, IEP PMID:9202331
- Ank2: marker, IEP PMID:9202331
- Apoe: marker, IEP PMID:19623195
- Aqp4: marker, IEP PMID:24773551; IEP PMID:28396190
- Atf2: marker, IEP PMID:9813301 | implicated, IDA PMID:10077326
- Atp5f1b: marker, IEP PMID:21950801
- Axin2: marker, IEP PMID:31650542
- Bace1: marker, IEP PMID:15120577
- Bax: marker, IEP PMID:21167243
- Bbc3: marker, IEP PMID:12913114
- Bcl2: implicated, IDA PMID:16732092 | marker, IEP PMID:18083315; IEP PMID:26607632
- Bcl2l2: implicated via orthology, IEA based on BCL2L2 (Hsa) | marker, IEP PMID:10724126
- Bdnf: implicated, IDA PMID:33227709
- Bex3 (brain expressed X-linked 3): marker, IEP PMID:11124986
- Bnip3 (BCL2 interacting protein 3): marker, IEP PMID:14972662
- C3: marker, IEP PMID:22004711
- Cab39: marker, IEP PMID:27798271
- Camk2a: marker, IEP PMID:12951199
- Casp3: implicated, IDA PMID:21712070
- Casp7: marker, IEP PMID:25872160
- Casp8: marker, IEP PMID:30148677; IEP PMID:18096138
- Casp9: marker, IEP PMID:15246841; IEP PMID:21712070
- Cav1: marker, IEP PMID:22007835
- Cbl: implicated, IDA PMID:18773943
- Ccl2: implicated, IDA PMID:21487414 | marker, IEP PMID:7860708
- Ccl20 (C-C motif chemokine ligand 20): implicated, IMP PMID:19428685
- Ccnh: marker, IEP PMID:10501206
- Ccr6: marker, IEP PMID:19428685
- Cdk5: marker, IEP PMID:28254431
- Cebpa: marker, IEP PMID:9795105
- Chka: marker, IEP PMID:16300643
- Cldn5: marker, IEP PMID:28396190
- Creb1: implicated, IDA PMID:10077326
- Crem: marker, IEP PMID:12437578
- Csf3: implicated via orthology, IEA based on CSF3 (Hsa)
- Cxcl12: marker, IEP PMID:24924806
- Daxx: implicated, IDA PMID:17967739 | marker, IEP PMID:18096138
- Dbn1: marker, IEP PMID:8583659
- Dffb: marker, IEP PMID:11425895
- Dll4: marker, IEP PMID:30653356; IEP PMID:30258350
- Dusp1: marker, IEP PMID:22197701
- Dusp16: marker, IEP PMID:23280045
- Eed: implicated, IDA PMID:24007266
- Eif2s1: marker, IEP PMID:10541873
- Elane: implicated, IMP PMID:19168036
- Elk1: marker, IEP PMID:17091294
- Entpd1: marker, IEP PMID:9634555
- Ep300 (EP300 lysine acetyltransferase): marker, IEP PMID:22196858; IEP PMID:28230854
- Epo (erythropoietin): implicated via orthology, IEA based on EPO (Hsa) | marker, IEP PMID:22282883
- Ercc1: marker via orthology, IEA based on ERCC1 (Hsa)
- Ercc6: marker, IEP PMID:10437118
- Esr1: implicated, IDA PMID:24548484; IDA PMID:25098259
- Esr2 (estrogen receptor 2): implicated, IMP PMID:23593292
- F11r: marker, IEP PMID:22868201
- F12 (coagulation factor XII): implicated via orthology, IEA based on F12 (Hsa)
- Fadd: marker, IEP PMID:18096138
- Fas: marker, IEP PMID:18410517; IEP PMID:30301943 | implicated, IDA PMID:18981705
- Fgfr1 (Fibroblast growth factor receptor 1): marker, IEP PMID:8858623
- Fgfr2: marker, IEP PMID:22432030
- Fmr1: marker, IEP PMID:22817682
- Fto: marker, IEP PMID:32426101; IEP PMID:36479246
- G6pd (glucose-6-phosphate dehydrogenase): implicated, IMP PMID:22580330
- Gad1: marker, IEP PMID:20659561
- Gad2: marker, IEP PMID:20659561
- Gch1: implicated, IMP PMID:9920651
- Ghsr: marker, IEP PMID:17560544
- Gja1: marker, IEP PMID:23328809
- Gjb6: marker, IEP PMID:21718970
- Glrx: marker, IEP PMID:10329397
- Glul: marker, IEP PMID:21272618; IEP PMID:21371894; IEP PMID:25365917; 1 more
- Got1: implicated, IDA PMID:20145654 | implicated via orthology, IEA based on GOT1 (Hsa)
- Gpx3 (glutathione peroxidase 3): marker via orthology, IEA based on GPX3 (Hsa)
- Grin2a: implicated, IMP PMID:30885791; IDA PMID:12932824 | marker, IEP PMID:23212166
- Grin2b: implicated, IMP PMID:30885791 | marker, IEP PMID:23212166
- Gsr: implicated, IDA PMID:15525350
- H2ax: implicated, IDA PMID:20830300
- Havcr2: marker, IEP PMID:24771108
- Hdac5: marker, IEP PMID:28230854
- Hif1a: marker, IEP PMID:20417628; IEP PMID:30258350
- Hnrnpa2b1: marker, IEP PMID:20421594
- Hnrnpab: implicated, IDA PMID:22366221
- Hrh2: marker, IEP PMID:16181737
- Hsf1: implicated, IDA PMID:23528677 | marker, IEP PMID:26070787
- Hspa5: marker, IEP PMID:25632565
- Hspa8: marker, IEP PMID:9425004
- Hspb1: marker, IEP PMID:10559386
- Htra2: implicated, IMP PMID:19462455
- Htt (huntingtin): marker, IEP PMID:12957494
- Icam1: marker, IEP PMID:22379785
- Ifnb1: implicated, IDA PMID:12973019
- Igf1 (insulin-like growth factor 1): marker, IEP PMID:25098324
- Ikbkb: marker, IEP PMID:24261295
- Il10 (interleukin 10): implicated, IDA PMID:24053818
- Il1b: implicated, IDA PMID:23147509
- Il1rn (interleukin 1 receptor antagonist): implicated via orthology, IEA based on IL1RN (Hsa) | implicated, IDA PMID:15837124
- Ireb2: marker, IEP PMID:37839303
- Itgam: implicated, IMP PMID:8160235; IMP PMID:8581506; IMP PMID:8964796 | marker, IEP PMID:19563786; IEP PMID:22082476; IEP PMID:23844255; 1 more
- Itgb3: marker, IEP PMID:18638458
- Itpr1: marker, IEP PMID:7500836
- Jak1: marker, IEP PMID:10756075
- Jak2 (Janus kinase 2): implicated, IDA PMID:23764464
- Jund: marker, IEP PMID:9037518
- Kcnj10: marker, IEP PMID:20833221
- Kcnk2: implicated, IDA PMID:24154701 | marker, IEP PMID:25062759
- Kdm1a: marker, IEP PMID:20542065
- Kmt2a: implicated, IMP PMID:34694864
- Lcn2: marker, IEP PMID:29122651; IEP PMID:24916903
- Lmna: implicated, IDA PMID:17683050
- Lpar1: implicated, IDA PMID:17173873
- Ltbp1: marker, IEP PMID:11720783
- Ltc4s (leukotriene C4 synthase): implicated via orthology, IEA based on LTC4S (Hsa)
- Madd: marker, IEP PMID:12625816
- Map2k4: implicated, IDA PMID:9195981
- Map3k5: marker, IEP PMID:23137546
- Map4k1: implicated, IDA PMID:18382279; IDA PMID:18498770
- Mbd1: marker, IEP PMID:12421618
- Mbd2: marker, IEP PMID:12421618
- Mbd3: marker, IEP PMID:12421618
- Mbp: marker, IEP PMID:11460777
- Mcfd2: marker, IEP PMID:17610559
- Mdm2: implicated, IDA PMID:24334056
- Mecp2: marker, IEP PMID:12421618
- Mff (mitochondrial fission factor): implicated, IDA PMID:26116440
- Mfn2: marker, IEP PMID:25147362
- Mir155: marker, IEP PMID:33081480
- Mir223: implicated, IMP PMID:31237865
- Mir375 (microRNA 375): marker, IEP PMID:33519668
- Mmp2: implicated, IDA PMID:11592852 | marker, IEP PMID:24828425
- Mmp9: marker, IEP PMID:23046750; IEP PMID:24773551 | implicated, IDA PMID:11592852
- Mrtfa: marker, IEP PMID:28230854
- Mt1a: marker, IEP PMID:10884303
- Mt2: marker, IEP PMID:10884303
- Mt3: marker, IEP PMID:10069533
- Mtor: marker, IEP PMID:30712471
- Myb: marker, IEP PMID:24828495
- Nampt: implicated via orthology, IEA based on NAMPT (Hsa) | implicated, IMP PMID:28528966
- Nefh: marker, IEP PMID:8726968
- Nefl: marker, IEP PMID:8726968
- Nefm (neurofilament medium chain): marker, IEP PMID:8726968
- Nf1: marker, IEP PMID:8820972
- Nfkb1: marker, IEP PMID:9158652
- Ngb: implicated, IMP PMID:12621155 | marker, IEP PMID:16647691; IEP PMID:23342777
- Ngfr: marker, IEP PMID:11124986
- Nos1: marker, IEP PMID:26607632 | implicated, IDA PMID:23806217
- Nos3: marker, IEP PMID:29298658; IEP PMID:28944915 | implicated, IDA PMID:29312485
- Notch1: marker, IEP PMID:30258350
- Nox1: implicated, IMP PMID:25617620
- Nqo1: marker, IEP PMID:29017857; IEP PMID:28169530; IEP PMID:28552673
- Nrg1 (neuregulin 1): implicated via orthology, IEA based on NRG1 (Hsa)
- Nrp1: marker, IEP PMID:33675584
- Nrxn1: marker, IEP PMID:12437578
- Ntrk2: marker, IEP PMID:33227709
- Ocln: marker, IEP PMID:28396190
- Ogg1: marker, IEP PMID:14600440
- Opa1: implicated, IDA PMID:24633199
- Optn (optineurin): marker, IEP PMID:24235151
- Parp1: marker, IEP PMID:19840223 | implicated, IDA PMID:19840223
- Pawr: marker, IEP PMID:14705148
- Pax6 (paired box 6): marker, IEP PMID:24114637
- Pcna: marker, IEP PMID:9757027
- Pde4d: marker, IEP PMID:22860212; IEP PMID:33519668
- Pdyn (prodynorphin): marker, IEP PMID:8914861
- Plat: marker, IEP PMID:15882815
- Plau: marker, IEP PMID:21375013 | implicated, IDA PMID:19952306
- Plxnd1: implicated, IMP PMID:30653356
- Pparg: marker, IEP PMID:18973594 | implicated, IMP PMID:18378216; IMP PMID:19221220
- Ppp1r15a: marker, IEP PMID:15255948
- Ppp1r9a: implicated, IDA PMID:21278085
- Ppp2r5e: marker, IEP PMID:30712471
- Ptafr: implicated, IMP PMID:8158141 | marker, IEP PMID:17268849
- Pten: marker, IEP PMID:12414116
- Ptger2: marker, IEP PMID:16437207
- Ptger4: marker, IEP PMID:16437207
- Ptgis: implicated, IMP PMID:27834752
- Ptn: marker, IEP PMID:9570800
- Ptpn13: marker, IEP PMID:18096138
- Ptpn5: implicated, IDA PMID:24198371 | marker, IEP PMID:24198371
- Rack1: implicated, IDA PMID:24007266
- Robo1: marker, IEP PMID:26764532; IEP PMID:27686659
- Robo2: marker, IEP PMID:27686659
- Robo4: marker, IEP PMID:26764532
- Rps6: implicated, IDA PMID:26556340
- Sema3e: marker, IEP PMID:30653356
- Serpine1: implicated, IDA PMID:26851971
- Serpinf1: implicated via orthology, IEA based on SERPINF1 (Hsa)
- Sgk1: marker, IEP PMID:15046873
- Shh: marker, IEP PMID:26607632
- Sin3a: implicated, IDA PMID:24063527
- Sirt6: marker, IEP PMID:23899523
- Slc12a2: marker, IEP PMID:27798271
- Slc17a6: marker, IEP PMID:23458738
- Slc17a7 (solute carrier family 17 member 7): marker, IEP PMID:23458738
- Slc17a8 (solute carrier family 17 member 8): marker, IEP PMID:23458738
- Slit2: marker, IEP PMID:26764532; IEP PMID:27686659
- Smpd3: implicated, IDA PMID:24007266
- Socs1: marker, IEP PMID:33081480
- Sod1: implicated via orthology, IEA based on SOD1 (Hsa)
- Sod2: marker, IEP PMID:30716316
- Sox2: marker, IEP PMID:26607632
- Stat3: implicated, IMP PMID:23884942; IDA PMID:23764464
- Tert: implicated, IDA PMID:21914402
- Tfpi: implicated via orthology, IEA based on TFPI (Hsa)
- Tia1: marker, IEP PMID:16055272
- Tial1: marker, IEP PMID:10700014
- Tlr2 (toll-like receptor 2): marker, IEP PMID:31056875
- Tnf: implicated, IDA PMID:24053818 | marker, IEP PMID:11412877
- Tnfrsf1a: marker, IEP PMID:21868309; IEP PMID:11412877
- Trpc6: implicated, IDA PMID:20811149; IDA PMID:23435869
- Trpm2 (transient receptor potential cation channel, subfamily M, member 2): marker, IEP PMID:16777714
- Ucp2: implicated, IDA PMID:19772611
- Vwf: implicated, IDA PMID:22771326
- Wnk1: marker, IEP PMID:27798271
- Wnk2: marker, IEP PMID:27798271
- Wnk4: marker, IEP PMID:27798271
- Xrcc1 (X-ray repair cross complementing 1): marker, IEP PMID:19840223
